Organism: Homo sapiens
Source: Enrichr library PFOCR Pathways 2023
Set type: genes read from a pathway figure of a published paper
Resource: https://pfocr.wikipathways.org/

Genes (32):
APC, MMP7, SMAD3, IL1B, SMAD4, SMAD5, TF, ULK1, GSK3B, EGF, ATG13, ILK, HMGA2, ZEB2, ETS1, IL6, GC, CXCL9, MTOR, TRF, BAX, ATG5, CCN2, STAT2, SMAD2,
MAX, TNF, HGF, SMAD1, MYC, CAT, ZEB1

Gene set: PMC7118498 F1
Study: PMC7118498
